Organism: Danio rerio
Source: Alliance of Genome Resources disease annotations
Evidence codes: IEA electronic annotation

Associated genes (2):
- pip5k1ca (phosphatidylinositol-4-phosphate 5-kinase, type I, gamma a): implicated via orthology, IEA based on PIP5K1C (Hsa)
- pip5k1cb (phosphatidylinositol-4-phosphate 5-kinase, type I, gamma b): implicated via orthology, IEA based on PIP5K1C (Hsa)

Disease: lethal congenital contracture syndrome 3
A lethal congenital contracture syndrome that has material basis in homozygous mutation in the PIP5K1C gene on chromosome 19p13.
Identifier: DOID:0060653
Synonyms: LCCS3; multiple contractural syndrome, Israeli Bedouin type B; multiple contracture syndrome, Israeli Bedouin type B
Parent terms: is a lethal congenital contracture syndrome; is a muscular atrophy; is a Contracture
